Organism: Caenorhabditis elegans
Source: WormEnrichr library Anatomy AutoRIF Predicted zscore
Set type: genes predicted for the term from their co-expression with genes already linked to it

Genes (200):
aagr-4, acn-1, acy-3, afd-1, agr-1, ajm-1, alg-1, apa-2, apb-1, apl-1, asd-2, atgp-1, B0198.3, B0393.5, bam-2, blmp-1, C02B10.3, C05C8.7, C06B8.7, C06E7.4, C08G9.2, C09F9.2, C11E4.6, C14B9.2, C23H3.9,
C34C12.6, cdh-1, cdh-3, cdh-5, cdh-9, ceh-6, cest-17, clc-8, crb-1, cutl-28, cutl-6, cyp-42A1, D1005.2, daf-19, dbd-2, ddr-1, ddr-2, dep-1, dex-1, dgn-1, dhs-16, dhs-27, dhs-29, din-1, dlg-1,
dnbp-1, dpy-2, dpy-3, dpy-7, dre-1, dys-1, ebax-1, eff-1, efn-2, egl-30, egl-44, enpl-1, exc-7, F10G8.8, F11D5.1, F14B8.5, F23H12.5, F33G12.6, F43B10.1, F44E2.4, F52G3.1, F53B3.5, F56D2.3, fasn-1, fbn-1,
fln-2, frm-2, frm-5.1, ftt-2, gly-6, gogo-1, grdn-1, grh-1, H42K12.3, hlb-1, hum-4, hum-6, igcm-1, igcm-3, inx-12, inx-13, inx-5, jac-1, jmjd-3.1, K02E10.4, K08B12.1, K09F5.6, K10D3.4, ldb-1, let-268,
let-4, let-653, lgl-1, lin-17, lin-59, lipl-6, lpr-3, lpr-5, lrch-1, lron-1, lron-11, ltd-1, madd-2, mig-10, mig-15, mig-6, miz-1, mlt-11, myrf-1, myrf-2, ncam-1, nep-16, nlr-1, noah-1, noah-2,
nsy-4, osg-1, pan-1, pat-2, peb-1, pha-4, plx-2, prmn-1, ptp-1, ptp-3, ptr-10, ptr-15, ptr-4, ptrn-1, pxn-2, R03E9.2, R03H10.2, rga-2, rgl-1, rig-1, rig-3, rml-4, rml-5, rrc-1, sec-16A.2,
set-19, shn-1, slo-1, smp-1, soc-2, spc-1, subs-4, sup-37, swip-10, syd-2, syd-9, syg-1, syg-2, sym-1, sym-2, T04B8.5, T13C2.3, T19B10.5, T19C4.1, T28D6.4, tag-278, tmc-2, tmem-24, tol-1, tsp-14,
ttx-1, ttyh-1, ugt-57, unc-112, unc-44, unc-53, unc-6, unc-70, unc-73, unc-83, vab-3, W01C8.5, W03G11.4, wdr-62, wrt-10, Y38H8A.1, Y43F4A.1, Y57G11C.31, Y64G10A.7, Y67D8C.9, Y73E7A.8, Y75B8A.6, zag-1, ZK287.1, zoo-1

Gene set: excretory duct
